pharyngeal arch 2 skeleton
Danio rerio, FishEnrichr library Phenotype GeneRIF

Set type: genes linked to the term through PubMed papers that mention both

Genes (20):
dlx3b, dlx4b, dlx5a, edn1, ednraa, fgf3, fgfrl1a, fgfrl1b, fras1, gcm2, hand2, itga8, mef2ca, mir196a-1, mir196a-2, mir196b, mir196c, mir196d, myf5, pth1a
